# amyloid-beta clearance by cellular catabolic process

Organism: Homo sapiens
Source: miEAA, miRPathDB GO Biological process mature

microRNAs (2):
- hsa-miR-641
- hsa-miR-3617-5p
